Disease: primary ciliary dyskinesia 9
Species: Danio rerio
Database: Alliance of Genome Resources disease annotations
Description: A primary ciliary dyskinesia that is characterized by autosomal recessive inheritance with outer dynein arm defect, neonatal respiratory distress, sinusitis, otitis, bronchiectasis, and variable occurence of laterality defects and has material basis in homozygous mutation in the DNAI2 gene on chromosome 17q25.
Identifier: DOID:0110622
Synonyms: CILD9; DNAI2-RELATED CONDITION; primary ciliary dyskinesia 9, with or without situs inversus
Parent terms: is a primary ciliary dyskinesia
Evidence codes: IEA electronic annotation

Associated genes (2):
- dnai2a (dynein, axonemal, intermediate chain 2a): implicated via orthology, IEA based on DNAI2 (Hsa)
- dnai2b (dynein, axonemal, intermediate chain 2b): implicated via orthology, IEA based on DNAI2 (Hsa)
